Disease: immunodeficiency 96
Species: Mus musculus
Database: Alliance of Genome Resources disease annotations
Description: A primary immunodeficiency disease that is characterized by onset of recurrent, usually viral, respiratory infections in infancy or early childhood and that has material basis in homozygous or compound heterozygous mutation in the LIG1 gene on chromosome 19q13.
Identifier: DOID:0061066
Synonyms: IMD96
Parent terms: is a autosomal recessive disease; is a primary immunodeficiency disease
Evidence codes: IEA electronic annotation

Associated genes (1):
- Lig1 (ligase I, DNA, ATP-dependent): implicated via orthology, IEA based on LIG1 (Hsa)
